Organism: Homo sapiens
Source: Harmonizome dataset DisGeNET Gene-Disease Associations
Set type: disease
Association: gene-disease associations curated from genetic association studies
Measurement: genetic association by data aggregation from genome-wide association and other genetic association studies

Genes (7):
PNPLA6, CDKL5, NTNG1, GABBR2, STXBP1, FOXG1, MECP2

Gene list: Abnormality Of The Antitragus
An abnormality of the antitragus, which is a small tubercle opposite to the tragus of the ear. The antitragus and the tragus are separated by the intertragic notch. (Human Phenotype Ontology, HP_0009896)
Link: https://www.disgenet.org/browser/0/1/0/C4024167
